# anterior swim bladder bud

Organism: Danio rerio
Source: ZFIN single-gene phenotypes, by affected structure or process
Aspect: zebrafish anatomy

Portion of tissue that forms from the swim bladder epithelium at the anterior end of the swim bladder.

Genes whose perturbation gives this phenotype (1):
- wif1 (wnt inhibitory factor 1): (absent) sqET33-2Et + MO2-wif1 + MO4-tp53 ZDB-PUB-111027-35; (absent) sqET33-2Et + MO2-wif1 ZDB-PUB-111027-35; (decreased size) sqET33-2Et + MO2-wif1 + MO4-tp53 ZDB-PUB-111027-35; 3 more

Identifier: ZFA:0005337
Parent terms: is a anatomical entity; is a portion of tissue
